Organism: Sus scrofa
Source: TISSUES (Jensen lab), experiments channel; confidence from 1 to 5 (part 2 of 3)
Aspect: BrendaTissueOBO

Genes annotated directly: confidence 1, Aarhus, continued:
PSPC1, PSPH, PTAR1, PTBP1, PTCD1, PTCD2, PTCD3, PTEN, PTER, PTGFRN, PTGIS, PTGR1, PTPMT1, PTPN1, PTPN12, PTPN2, PTPN3, PTPRA, PTPRB, PTPRG, PTPRM, PTPRS, PTTG1IP, PTX3, PUM1,
PUM2, PUM3, PUS1, PUS3, PUS7, PWP1, PWP2, PWWP3B, PXDC1, PXK, PXYLP1, PYGL, PYM1, QDPR, QRICH1, QRSL1, QSER1, QSOX1, QTGAL, QTMAN, R3HDM4, RAB11A, RAB11FIP2, RAB11FIP3, RAB13,
RAB18, RAB22A, RAB23, RAB29, RAB2B, RAB33B, RAB35, RAB3A, RAB3GAP1, RAB3IL1, RAB40B, RAB4B, RAB8A, RAB8B, RAB9A, RABGAP1L, RABGEF1, RAD1, RAD17, RAD50, RAE1, RALB, RALGAPA2, RALGAPB, RALGDS,
RAMAC, RANBP10, RANBP6, RANBP9, RANGAP1, RAP1B, RAP1GDS1, RAPGEF2, RARA, RARG, RARS2, RASA1, RASA3, RASGRP3, RASIP1, RASSF1, RASSF10, RAVER2, RB1, RBAK, RBBP4, RBBP5, RBBP6, RBBP9, RBCK1,
RBFA, RBFOX2, RBIS, RBL1, RBM12B, RBM15, RBM15B, RBM18, RBM19, RBM25, RBM26, RBM27, RBM41, RBM48, RBM6, RBM7, RBMS1, RBPJ, RBSN, RC3H1, RC3H2, RCAN2, RCBTB1, RCBTB2, RCC1,
RCC1L, RCC2, RCHY1, RCL1, RCN1, RCN3, RCOR1, RCOR3, RDH14, RDH16, REEP1, REEP3, REEP6, REL, RELCH, RELL1, RENBP, REPS1, RER1, RERE, RESF1, REST, RET, RETREG1, RETREG3,
RETSAT, REV1, REXO4, RFC1, RFC2, RFC3, RFC4, RFESD, RFFL, RFK, RFLNB, RFTN1, RFTN2, RFX1, RFX7, RGL1, RGL2, RGP1, RGS3, RHBDD3, RHBDF1, RHBDL1, RHOF, RHOJ, RHOT1,
RIC1, RIC3, RIC8A, RIC8B, RICTOR, RIDA, RILPL2, RIN2, RINT1, RIOK1, RIOK2, RIPK1, RIPK2, RIPOR2, RIPPLY1, RIT1, RITA1, RLF, RMP64, RNASEH2A, RNASET2, RND3, RNF103, RNF111, RNF113A,
RNF121, RNF125, RNF128, RNF13, RNF141, RNF150, RNF152, RNF167, RNF181, RNF19A, RNF20, RNF208, RNF214, RNF216, RNF220, RNF25, RNF26, RNF38, RNF40, RNF44, RNF6, RNGTT, RNMT, ROBO4, ROCK1,
ROGDI, RORC, RPA1, RPA2, RPAP1, RPAP2, RPF2, RPGR, RPL15, RPL26L1, RPL7L1, RPP30, RPP38, RPRD1B, RPRD2, RPS27L, RPS6KA4, RPS6KB1, RPS6KC1, RPTOR, RPUSD1, RPUSD3, RRAGD, RRBP1, RRM1,
RRM2B, RRP12, RRP15, RRP1B, RRP36, RRP8, RRP9, RSBN1, RSF1, RSL24D1, RSPRY1, RSRC1, RSU1, RTCA, RTCB, RTKN, RTL6, RTN3, RTN4, RTN4IP1, RTN4RL1, RUFY1, RUFY2, RUFY3, RUNDC1,
RUNX1, RUSC1, RUVBL2, RWDD3, RXRB, RYBP, RYK, S100A16, S100A4, SAC3D1, SAFB2, SAMD8, SAMHD1, SAMTOR, SAP130, SAP30BP, SAP30L, SART3, SAT2, SBF2, SBK1, SBNO1, SBNO2, SCAF4, SCAF8,
SCAMP1, SCAMP2, SCAMP4, SCAP, SCAPER, SCARA3, SCARA5, SCARB1, SCARF1, SCD, SCFD1, SCFD2, SCLY, SCMH1, SCO1, SCPEP1, SCRN2, SCYL1, SCYL2, SCYL3, SDAD1, SDC2, SDC4, SDE2, SDF2,
SDHAF3, SDR39U1, SEC11C, SEC14L1, SEC22A, SEC22B, SEC22C, SEC23IP, SEC24A, SEC24B, SEC24D, SEC31A, SEC31B, SEC61A1, SEC61A2, SEC63, SECISBP2, SECISBP2L, SEL1L, SEL1L3, SELENBP1, SELENON, SELENOS, SEMA3B, SEMA3C,
SEMA3F, SEMA3G, SENP2, SENP5, SEPSECS, SEPTIN10, SEPTIN11, SEPTIN4, SEPTIN5, SEPTIN9, SERINC3, SERINC4, SERINC5, SERPINB1, SERTAD2, SERTAD3, SETD1A, SETD1B, SETD2, SETD5, SETDB1, SETX, SF3B4, SFMBT1, SFRP2,
SFSWAP, SFT2D1, SFT2D2, SFT2D3, SFTPC, SFXN4, SGK1, SGMS1, SGPP1, SGSM3, SH2B1, SH2B2, SH2B3, SH2D3C, SH3BGRL2, SH3BP5L, SH3D19, SH3GL1, SH3GLB2, SH3KBP1, SH3PXD2A, SH3RF2, SHARPIN, SHC1, SHISA5,
SHOC2, SIAE, SIAH2, SIDT2, SIK1, SIK2, SIK3, SIM1, SIN3A, SIN3B, SIPA1, SIPA1L2, SIRAL2, SIRT1, SIRT3, SIRT5, SIRT6, SIX4, SKA2, SKAP2, SKIC2, SKIC3, SKIC8, SKIL, SKP2,
SLA-6, SLA-DMA, SLA-DMB, SLA2, SLC10A3, SLC15A4, SLC19A1, SLC19A2, SLC1A3, SLC1A5, SLC20A2, SLC22A16, SLC22A23, SLC25A1, SLC25A14, SLC25A17, SLC25A24, SLC25A26, SLC25A29, SLC25A33, SLC25A36, SLC25A37, SLC25A38, SLC25A40, SLC25A43,
SLC25A44, SLC25A45, SLC25A46, SLC25A5, SLC26A6, SLC27A4, SLC29A2, SLC2A11, SLC2A12, SLC2A4, SLC30A5, SLC30A9, SLC31A2, SLC33A2, SLC35A1, SLC35A3, SLC35A5, SLC35D1, SLC35E1, SLC35E4, SLC35F5, SLC35F6, SLC35G1, SLC38A10, SLC38A12,
SLC38A2, SLC38A4, SLC39A1, SLC39A13, SLC39A14, SLC39A6, SLC39A7, SLC39A9, SLC41A1, SLC46A3, SLC4A1AP, SLC4A2, SLC4A4, SLC4A7, SLC50A1, SLC52A2, SLC5A6, SLC61A1, SLC66A1, SLC67A2, SLC6A11, SLC71A1, SLC75A1, SLC7A7, SLC8A1,
SLC8A3, SLC9A6, SLC9A8, SLC9D1, SLCO3A1, SLCO5A1, SLK, SLPI, SLU7, SLX9, SMAD3, SMAD5, SMAP1, SMAP2, SMARCA1, SMARCA4, SMARCA5, SMARCAL1, SMARCB1, SMARCD2, SMARCE1, SMC3, SMC4, SMC5, SMC6,
SMG6, SMG7, SMIM14, SMIM19, SMN1, SMNDC1, SMO, SMPD1, SMPD4, SMPDL3A, SMPDL3B, SMTN, SMU1, SMYD3, SMYD5, SNAP23, SNAP25, SNAP29, SNAP47, SNAPC3, SND1, SNRK, SNRNP200, SNRNP35, SNRNP40,
SNRNP48, SNRPA, SNRPA1, SNRPD1, SNRPG, SNTA1, SNTB2, SNX1, SNX10, SNX11, SNX13, SNX14, SNX16, SNX17, SNX19, SNX24, SNX27, SNX33, SNX7, SOBP, SOCS4, SOCS5, SOCS6, SOCS7, SOD3,
SORBS2, SORBS3, SORT1, SOS1, SOS2, SOWAHB, SOX7, SP1, SP2, SP3, SP4, SPAG9, SPART, SPAST, SPATS2L, SPECC1L, SPI1, SPNS1, SPOCK2, SPOP, SPOPL, SPOUT1, SPP1, SPPL2B, SPPL3,
SPRED1, SPRY2, SPRY3, SPRY4, SPRYD3, SPSB2, SPTAN1, SPTY2D1, SRCAP, SREK1IP1, SRGN, SRI, SRM, SRP19, SRP54, SRP72, SRPK1, SRPK2, SRPRB, SRPX, SRPX2, SRSF7, SSBP1, SSBP2, SSH1,
SSH3, SSX2IP, ST3GAL1, ST3GAL5, ST6GALNAC2, ST7, ST7L, ST8SIA2, ST8SIA4, STAB1, STAG1, STAG2, STAM, STAM2, STAMBP, STARD10, STARD3, STARD3NL, STARD6, STARD8, STAT2, STAT5A, STEAP3, STK16, STK17A,
STK24, STK3, STK38, STK38L, STMN1, STN1, STOM, STON2, STRBP, STRIP1, STRIP2, STT3A, STX10, STX12, STX17, STX2, STX4, STX5, STX7, STXBP3, STXBP6, STYXL2, SUDS3, SUFU, SUGP2,
SUMF1, SUMF2, SUN1, SUOX, SUPT16H, SUPT20H, SUPT5H, SUPT7L, SUSD6, SUV39H2, SUZ12, SVEP1, SWAP70, SWSAP1, SYBU, SYCP3, SYMPK, SYN1, SYNC, SYNE2, SYNGR1, SYNRG, SYT12, SYTL2, SYVN1,
SZT2, TAB1, TAB3, TACO1, TADA2A, TADA3, TAF13, TAF1A, TAF1B, TAF2, TAF3, TAF4, TAF5L, TAF8, TAF9B, TAMALIN, TAMM41, TANGO2, TAOK1, TAOK3, TAPBPL, TAPT1, TARBP2, TARS1, TARS2,
TASOR, TASOR2, TATDN1, TATDN2, TATDN3, TBC1D1, TBC1D12, TBC1D13, TBC1D14, TBC1D15, TBC1D16, TBC1D20, TBC1D22A, TBC1D23, TBC1D24, TBC1D25, TBC1D7, TBC1D8B, TBC1D9, TBC1D9B, TBCCD1, TBCD, TBCE, TBKBP1, TBL1XR1,
TBL2, TBX3, TCAF1, TCAIM, TCEA1, TCEAL1, TCEAL8, TCEANC, TCERG1, TCF15, TCF3, TCF4, TCF7L1, TCF7L2, TCHP, TCN2, TCOF1, TCP11L1, TCP11L2, TCTN1, TDG, TDP2, TDRD3, TEAD3, TECPR2,
TECRL, TEFM, TEKT1, TELO2, TEN1, TENT2, TENT4A, TENT5C, TEP1, TEPSIN, TERF1, TERF2, TESK2, TET2, TEX264, TEX30, TF-2, TFB1M, TFE3, TFEB, TFIP11, TFPI, TFPT, TGFB1, TGFBI,
TGFBR1, TGFBR3, TGFBRAP1, TGIF1, TGM2, TGS1, THAP1, THAP2, THAP3, THAP4, THAP5, THBD, THBS1, THBS2, THBS4, THNSL2, THOC2, THOC3, THOC6, THOP1, THRB, THSD4, THTPA, THUMPD2, THUMPD3,
TIA1, TIE1, TIGAR, TIGD7, TIMCC, TIMM21, TIMM22, TIMM29, TIMM8A, TINAGL1, TINF2, TIPARP, TIPRL, TJP1, TJP2, TKT, TLE1, TLE2, TLE4, TLK2, TLNRD1, TM2D2, TM2D3, TM7SF2, TM7SF3,
TM9SF3, TM9SF4, TMA16, TMBIM4, TMCO6, TMED1, TMEM100, TMEM101, TMEM106C, TMEM115, TMEM117, TMEM126A, TMEM128, TMEM129, TMEM131L, TMEM132A, TMEM134, TMEM141, TMEM143, TMEM150C, TMEM160, TMEM165, TMEM168, TMEM183A, TMEM184A,
TMEM184B, TMEM184C, TMEM186, TMEM201, TMEM204, TMEM205, TMEM208, TMEM214, TMEM220, TMEM222, TMEM223, TMEM230, TMEM245, TMEM266, TMEM33, TMEM41A, TMEM41B, TMEM42, TMEM43, TMEM47, TMEM62, TMEM63B, TMEM65, TMEM70, TMEM87A,
TMEM98, TMF1, TMOD3, TMTC4, TMUB1, TMUB2, TMX1, TMX3, TNFAIP1, TNFRSF11A, TNFRSF17, TNFRSF1A, TNIK, TNIP2, TNK2, TNKS, TNNT2, TNPO2, TNRC18, TNRC6B, TNS1, TNS2, TNXB, TOMM40L, TOP2B,
TOP3B, TOPBP1, TOPORS, TOR1A, TP53, TP53BP2, TP53I11, TP53INP1, TP53RK, TP63, TPCN1, TPD52, TPGS2, TPK1, TPP1, TPPP3, TPR, TPRA1, TPST1, TPST2, TRA2A, TRABD, TRAF4, TRAF6, TRAFD1,
TRAK2, TRAM2, TRAPPC11, TRAPPC12, TRAPPC3, TRAPPC4, TRAPPC6B, TRAPPC8, TRARG1, TRIM22, TRIM23, TRIM24, TRIM26, TRIM27, TRIM3, TRIM32, TRIM33, TRIM37, TRIM39, TRIM44, TRIM47, TRIM55, TRIM66, TRIM68, TRIO,
TRIOBP, TRIP11, TRIP4, TRIP6, TRIT1, TRMO, TRMT1, TRMT10A, TRMT10C, TRMT13, TRMT2A, TRMT5, TRMT6, TRMT61B, TRMU, TRNAU1AP, TRNP1, TRNT1, TRPM4, TRPM7, TRPT1, TRRAP, TRUB2, TSC1, TSC2,
TSC22D2, TSC22D4, TSEN15, TSEN34, TSHZ1, TSKU, TSLIG1, TSLIG3B, TSLIG3C, TSNAX, TSPAN12, TSPAN14, TSPAN18, TSPAN33, TSPAN4, TSPAN7, TSPAN9, TSPO, TSPYL2, TSSK3, TSSK4, TSTD2, TSTD3, TTBK2, TTC13,
TTC14, TTC17, TTC19, TTC22, TTC23, TTC28, TTC3, TTC31, TTC38, TTC4, TTC9, TTC9C, TTI1, TTI2, TTL, TTLL1, TTLL4, TTLL7, TTR, TTYH2, TTYH3, TUBB2B, TUBG2, TUBGCP3, TUBGCP6,
TULP4, TUSC1, TUT1, TUT4, TUT7, TVP23C, TWNK, TWSG1, TXLNG, TXNDC11, TXNDC12, TXNDC9, TXNRD1, TYK2, TYROBP, TYW1, TYW3, U2AF1L4, U2SURP, UACA, UAP1, UBA3, UBA5, UBA7, UBAC2,
UBAP2L, UBE2F, UBE2G2, UBE2J1, UBE2K, UBE2L6, UBE2O, UBE2QL1, UBE2W, UBE2Z, UBE3D, UBE4A, UBE4B, UBIAD1, UBLCP1, UBN1, UBOX5, UBR1, UBR5, UBR7, UBTD2, UBTF, UBXN2B, UBXN8, UCHL5,
UCK1, UEVLD, UFL1, UFSP2, UGDH, ULK3, UMPS, UNC45A, UNC50, UNC5A, UNG, UNK, UPF3B, UPRT, URGCP, URI1, USE1, USF1, USF3, USP12, USP15, USP16, USP20, USP21, USP3,
USP30, USP34, USP36, USP38, USP4, USP45, USP53, USP8, USPL1, UST, UTP14A, UTP15, UTP18, UTP20, UTP4, UTP6, UTRN, UVRAG, VAMP4, VAMP8, VARS2, VASN, VAT1, VCAM1, VCF1,
VCPIP1, VEGFD, VEZT, VGLL3, VGLL4, VHL, VIPAS39, VIRMA, VIT, VKORC1L1, VMA12, VMA22, VMO1, VMP1, VPS11, VPS13A, VPS13C, VPS13D, VPS16, VPS18, VPS26B, VPS37A, VPS37B, VPS37C, VPS39,
VPS41, VPS45, VPS4B, VPS52, VPS54, VPS8, VPS9D1, VRK2, VSIG10, VSIR, VTA1, VWA1, VWA8, WAPL, WARS1, WASF2, WASHC1, WASHC4, WASHC5, WASL, WBP1, WBP1L, WDFY1, WDFY3, WDR11,
WDR12, WDR18, WDR20, WDR24, WDR25, WDR3, WDR33, WDR36, WDR41, WDR43, WDR46, WDR47, WDR5, WDR59, WDR7, WDR74, WDR75, WDR97, WFIKKN2, WHAMM, WHR1, WIPF2, WIPI2, WIZ, WLS,
WNT4, WNT5B, WNT9A, WRAP53, WRAP73, WWTR1, XAB2, XPA, XPC, XPNPEP1, XPNPEP3, XPO1, XPO4, XPO6, XPO7, XPOT, XRCC1, XRCC5, XRCC6, XRN1, XRN2, YAE1, YAP1, YIF1A, YIF1B,
YIPF2, YJU2, YJU2B, YLPM1, YPEL5, YTHDC2, ZBED5, ZBTB1, ZBTB10, ZBTB11, ZBTB22, ZBTB33, ZBTB35, ZBTB38, ZBTB39, ZBTB41, ZC3H12C, ZC3H13, ZC3H14, ZC3H3, ZC3H4, ZC3H6, ZC3H8, ZC3HC1, ZCCHC14,
ZCCHC17, ZCCHC2, ZCCHC8, ZCCHC9, ZCRB1, ZDHHC16, ZDHHC18, ZDHHC20, ZDHHC5, ZDHHC7, ZDHHC8, ZDHHC9, ZEB1, ZFAND2A, ZFAND2B, ZFAT, ZFC3H1, ZFHX3, ZFP28, ZFP62, ZFP64, ZFP69B, ZFP92, ZFPL1, ZFPM2,
ZFX, ZFYVE1, ZFYVE16, ZFYVE21, ZFYVE26, ZFYVE27, ZFYVE9, ZIC1, ZKSCAN1, ZKSCAN5, ZMAT5, ZMIZ1, ZMIZ2, ZMPSTE24, ZMYM4, ZMYM5, ZNF12, ZNF142, ZNF143, ZNF148, ZNF174, ZNF181, ZNF189, ZNF202, ZNF205,
ZNF22, ZNF239, ZNF25, ZNF260, ZNF274, ZNF276, ZNF280B, ZNF280D, ZNF281, ZNF283, ZNF292, ZNF316, ZNF318, ZNF32, ZNF322, ZNF326, ZNF335, ZNF341, ZNF354B, ZNF362, ZNF366, ZNF383, ZNF384, ZNF385A, ZNF385B,
ZNF395, ZNF423, ZNF428, ZNF445, ZNF45, ZNF451, ZNF454, ZNF462, ZNF470, ZNF48, ZNF507, ZNF518B, ZNF524, ZNF526, ZNF570, ZNF576, ZNF583, ZNF598, ZNF609, ZNF622, ZNF628, ZNF629, ZNF638, ZNF641, ZNF652,
ZNF655, ZNF667, ZNF672, ZNF687, ZNF692, ZNF7, ZNF703, ZNF740, ZNF76, ZNF770, ZNF777, ZNF783, ZNF787, ZNF79, ZNF830, ZNF839, ZNF84, ZNFX1, ZNHIT2, ZNHIT3, ZNHIT6, ZNRD2, ZNRF2, ZNRF3, ZPR1,
ZRSR2, ZSCAN29, ZSWIM8, ZW10, ZXDC, ZYX, ZZEF1, ZZZ3

Genes annotated directly: confidence 2, Aarhus (2256):
A0A286ZMY0_PIG, A0A286ZS34_PIG, A0A286ZTM7_PIG, A0A287B4H3_PIG, A0A287BKK9_PIG, A0A287BMT3_PIG, A0A5G2QCF0_PIG, A0A5G2QK97_PIG, A0A5G2QKX6_PIG, A0A5G2R9C4_PIG, A0A5G2R9S5_PIG, AAGAB, AAMDC, AAMP, AARS1, ABCE1, ABCF1, ABCF2, ABCF3, ABHD17A, ABHD4, ABLIM2, ABRA, ACAA2, ACADL,
ACADM, ACADS, ACADSB, ACADVL, ACAT1, ACBD5, ACBD6, ACIN1, ACOT13, ACOX1, ACSL1, ACSS2, ACTA2, ACTB, ACTG1, ACTN4, ACTR10, ACTR1A, ACTR1B, ACTR2, ACTR3B, ACY1, ADCY2, ADCY9, ADD1,
ADGRF5, ADH5, ADHFE1, ADI1, ADIPOR2, ADO, ADORA1, ADSL, AFF4, AGAP3, AGO4, AGPAT1, AGPAT2, AGPAT5, AHCY, AHNAK, AIDA, AIFM1, AIMP1, AIP, AK6, AKAP6, AKAP8L, AKIRIN1, AKIRIN2,
AKR1B1, AKT1S1, AKT2, ALAS1, ALB, ALDH2, ALDH3A2, ALDH4A1, ALDH6A1, ALDH7A1, ALDH9A1, ALDOC, ALG13, AMD1, AMFR, AMIGO1, AMOT, AMOTL1, ANAPC13, ANAPC16, ANK1, ANK3, ANKMY2, ANKRD1, ANKRD2,
ANKRD33B, ANKRD40, ANKRD9, ANO5, ANO6, ANP32A, ANXA11, ANXA2, ANXA5, ANXA6, ANXA7, AP2A1, AP2B1, AP2M1, AP2S1, AP3D1, APBB2, APEX1, API5, APIP, APLP2, APOD, APOE, APP, ARAF,
ARCN1, ARF1, ARF5, ARF6, ARFGAP2, ARG2, ARGLU1, ARHGAP35, ARHGEF10L, ARHGEF6, ARID1A, ARIH2, ARL1, ARL2, ARL2BP, ARL6IP5, ARL8B, ARMCX3, ARNT, ARPC2, ARPC3, ARPC4, ARPC5L, ART1, ARX,
ASB1, ASB10, ASB11, ASB15, ASB2, ASB4, ASB5, ASB8, ASNS, ATAD1, ATF1, ATF5, ATG3, ATG4A, ATG9A, ATL2, ATN1, ATP1A1, ATP1A4, ATP1B1, ATP1B4, ATP2B1, ATP2C1, ATP5MC3, ATP5ME,
ATP5MG, ATP5PF, ATP6V0C, ATP6V0E1, ATP6V1E1, ATP6V1F, ATRX, ATXN1, ATXN10, AUP1, AZIN1, B2M, B3GAT3, BAG1, BAG2, BAG3, BAG6, BAP1, BAX, BBLN, BCAM, BCAP29, BCAT2, BCCIP, BCKDK,
BCL2L1, BCL2L13, BCL6, BCLAF1, BECN1, BGN, BHLHE40, BLMH, BLOC1S1, BLOC1S4, BLOC1S6, BMPR1B, BMPR2, BOD1, BOLA1, BOLA3, BORCS7, BPNT2, BRD2, BSDC1, BTBD1, BTBD2, BTC, BTG1, BUD23,
BUD31, BZW1, BZW2, C11orf1, C11orf68, C16orf72, C16orf91, C19orf12, C19orf47, C1orf131, C1orf21, C1QA, C20orf27, C2H11orf58, C2H1orf35, C5orf24, C6orf136, C6orf62, C7orf50, C8orf82, C9orf78, CAB39, CACNA2D1, CACNB1, CACNG1,
CACNG6, CACYBP, CALCOCO1, CALCOCO2, CALD1, CALR, CALU, CAMK2D, CAMK2G, CAMLG, CAMSAP1, CAMTA2, CAND2, CANX, CAP2, CAPN1, CAPNS1, CAPRIN1, CAPZA2, CAPZB, CARD19, CARM1, CARNMT1, CARNS1, CASC3,
CAST, CASTOR2, CAT, CAV1, CAVIN3, CBX3, CCDC12, CCDC124, CCDC43, CCDC47, CCDC59, CCDC6, CCDC80, CCDC85B, CCDC9, CCDC91, CCDC9B, CCM2, CCNDBP1, CCNI, CCNL2, CCNY, CCNYL1, CCPG1, CCS,
CCT2, CCT3, CCT4, CCT7, CCT8, CD151, CD164, CD2BP2, CD36, CD59, CD82, CD83, CD9, CD99L2, CDC123, CDC37, CDC37L1, CDC42, CDH13, CDIP1, CDK11, CDK16, CDK2AP1, CDK9, CDKN2C,
CDNF, CDV3, CEBPG, CEBPZ, CELF1, CELF2, CENPV, CERT1, CETN2, CFAP298, CFD, CFL1, CFL2, CHCHD1, CHCHD10, CHCHD2, CHCHD3, CHD4, CHMP3, CHMP4B, CHMP6, CHPT1, CHTOP, CHURC1, CIB1,
CILP, CINP, CIPC, CIRSR, CISD2, CISH, CITED2, CLASP1, CLDND1, CLEC3B, CLIC5, CLIP1, CLK1, CLNS1A, CLPTM1, CLPX, CLTC, CLU, CLUH, CMPK1, CNKSR1, CNOT7, CNRIP1, CNTF, CNTFR,
COA4, COG1, COL15A1, COL1A2, COL4A1, COL4A2, COL6A2, COL6A3, COMMD1, COMMD3, COMMD6, COMT, COPB2, COPE, COPG1, COPS2, COPS3, COPS4, COPS5, COPS7A, COPS8, COPS9, COPZ1, COQ2, COQ8A,
COQ9, CORO6, COX6A2, COX7A2, COX7A2L, COX7C, COX8A, CPEB4, CRBN, CREBZF, CRKL, CRLS1, CRY2, CRYAB, CS, CSE1L, CSNK1A1, CSNK1G2, CSNK2A1, CSRP3, CST3, CTCF, CTF1, CTNNA1, CTNNB1,
CTSA, CTSB, CTSC, CTSV, CTSZ, CUL1, CUL3, CUL4B, CUL5, CUTA, CWC15, CXCL12, CXXC5, CYB5A, CYB5R1, CYB5R3, CYC1, CYCS, CYSTM1, CZIB, DAD1, DALRD3, DARS1, DAZAP1, DAZAP2,
DCAF10, DCAF11, DCAF6, DCAF7, DCAF8, DCN, DCTN1, DCTN2, DCTPP1, DCUN1D2, DDB1, DDB2, DDIT4L, DDRGK1, DDX1, DDX17, DDX39B, DDX3X, DDX6, DEAF1, DECR1, DEDD, DEK, DELE1, DENND4B,
DENND5A, DEPTOR, DERL1, DESI2, DGCR2, DHPS, DHRS3, DHRS4, DHX15, DHX36, DIAPH1, DICER1, DIPK1B, DLAT, DLD, DLGAP4, DLST, DMD, DNAAF10, DNAJA1, DNAJA2, DNAJA3, DNAJA4, DNAJB1, DNAJB12,
DNAJB2, DNAJB4, DNAJB5, DNAJB6, DNAJB9, DNAJC10, DNAJC19, DNAJC21, DNAJC7, DNM2, DNPEP, DNTTIP2, DPF2, DPM1, DPP8, DPY30, DRAP1, DRG1, DST, DSTN, DTNA, DTNBP1, DUSP1, DUSP10, DUSP13B,
DUSP26, DUSP29, DUSP3, DUT, DVL1, DXO, DYM, DYNC1I2, DYNLL1, DYNLL2, DYNLRB1, DYNLT1, DYRK1A, DYRK1B, DYRK2, DYSF, E2F4, E2F6, ECE2, ECH1, ECHDC3, ECHS1, ECI2, ECPAS, ECSIT,
EDF1, EEF1D, EEF2K, EFR3A, EFTUD2, EGF, EGFL7, EGLN1, EGLN2, EHBP1L1, EHD1, EHD2, EIF1AX, EIF1AY, EIF1B, EIF2A, EIF2B2, EIF2S2, EIF2S3, EIF3A, EIF3D, EIF3E, EIF3G, EIF3H, EIF3I,
EIF3J, EIF3K, EIF3L, EIF4A1, EIF4E, EIF4E3, EIF4EBP1, EIF4EBP2, EIF4G1, EIF4G3, EIF4H, EIF5B, ELAVL1, ELMOD3, ELOA, ELOC, EMC10, EMC2, EMC3, EMC7, EMC8, EMC9, EMG1, ENAH, ENG,
ENHO, ENO1, ENSA, ENTREP1, EP300, EPAS1, EPB41, EPDR1, EPHX1, EPRS1, EPS15, ERGIC1, ERGIC2, ERH, ERI3, ESD, ESRRA, ETF1, ETFA, ETFB, ETFDH, ETFRF1, EWSR1, EXOC2, EXOC5,
EXOC7, EXOSC7, EXOSC8, EYA1, F1RN91_PIG, F1RWB7_PIG, F1RXG7_PIG, F1S2I6_PIG, F1SB89_PIG, F1SF13_PIG, F1SF34_PIG, F1SHL4_PIG, F1SLI2_PIG, F1SMF9_PIG, F1SQI2_PIG, F1SRB7_PIG, F1STV2_PIG, FABP5, FAF1, FAM114A2, FAM120A, FAM149B1, FAM174A, FAM32A, FAM53B,
FAM78A, FAM8A1, FARSB, FASTK, FASTKD4, FAXC, FBL, FBXL17, FBXL4, FBXO3, FBXO31, FBXO32, FBXO40, FBXO9, FBXW11, FBXW4, FBXW5, FCGRT, FDFT1, FDPS, FECH, FERMT2, FGFR1, FH, FHL3,
FHOD1, FILIP1, FITM1, FKBP1A, FKBP2, FKBP4, FKBP5, FKBP8, FLOT1, FLOT2, FN1, FN3K, FNBP4, FOLR1, FOLR2, FOXK2, FOXN3, FOXO3, FOXO4, FRAS1, FRZB, FSD2, FUNDC1, FUNDC2, FUS,
FXR2, FYCO1, FYTTD1, FZD7, G0S2, G3BP1, G3BP2, GABARAPL2, GABPA, GADD45G, GADD45GIP1, GALNT1, GALNT11, GAMT, GAPDHS, GARS1, GATC, GATD3, GBF1, GCLM, GCN1, GDI2, GET3, GGTA1, GHITM,
GHR, GINM1, GKAP1, GLO1, GLRX, GLRX3, GLRX5, GLUD1, GLUL, GMPR, GNAI2, GNG10, GNL3L, GNPAT, GOLGA2, GOLGA4, GOLPH3L, GON7, GOPC, GORASP2, GOT1, GOT2, GPANK1, GPAT4, GPC1,
GPD2, GPRC5B, GPS2, GPT, GPX4, GRB10, GRB2, GRHPR, GRK2, GRK3, GRN, GRPEL1, GRSF1, GRTP1, GSK3A, GSK3B, GSTK1, GSTZ1, GTF2A2, GTF2E2, GTF2I, GYS1, H1-3, H2AZ1, H2BC5,
HABP2, HADH, HADHA, HADHB, HAGH, HAGHL, HBB, HBEGF, HBS1L, HCCS, HDAC5, HDGF, HDGFL2, HECA, HECTD1, HEXIM1, HHATL, HIBADH, HIGD1A, HIGD2A, HIKESHI, HINT1, HINT3, HIPK3, HIVEP2,
HJV, HLA-DRA, HMCES, HMGB1, HMGN2, HMGN3, HMGN4, HMOX2, HNRNPA0, HNRNPA1, HNRNPA3, HNRNPAB, HNRNPD, HNRNPDL, HNRNPF, HNRNPH2, HNRNPH3, HNRNPK, HNRNPL, HNRNPM, HNRNPR, HNRNPUL1, HNRNPUL2, HOMER1, HOMER2,
HOMER3, HOXC10, HOXC6, HOXC8, HOXD8, HP1BP3, HR, HS6ST1, HSD17B10, HSD17B12, HSD17B8, HSDL2, HSF1, HSF2BP, HSF4, HSP90AB1, HSP90B1, HSPA4, HSPA5, HSPA8, HSPA9, HSPB3, HSPB6, HSPD1, HSPE1,
HSPG2, HTATIP2, HTATSF1, HTRA1, HUWE1, HYPK, I3LTW5_PIG, IAH1, IARS1, IARS2, ICMT, ID1, IDE, IDH3A, IDH3B, IDH3G, IDS, IER3IP1, IFRD1, IGBP1, IGFBP5, IGFBP6, IGFBP7, IKBKG, IL11RA,
IL13RA1, IL13RA2, IL6ST, ILF2, ILF3, ILK, IMMP1L, IMMT, IMP3, INKA2, INO80C, INPPL1, INSR, INSYN1, IPO13, IPO5, IPO7, IPO9, IQSEC1, IRAK1, IRF2BP1, IRS1, IRX3, ISCU, ISOC2,
ITGAV, ITGB1, ITGB1BP1, ITIH4, ITM2A, ITM2B, IVD, IVNS1ABP, JAK1, JPH2, JPT1, JTB, KARS1, KAT2B, KAT8, KBTBD12, KBTBD8, KCMF1, KCNA7, KCNJ11, KCNJ4, KCTD2, KDELR1, KDM2A, KHSRP,
KIAA0513, KIAA1671, KIAA2013, KIDINS220, KIF13A, KIF1B, KIF1C, KIF5B, KLC1, KLC2, KLF10, KLF9, KLHDC10, KLHDC2, KLHDC3, KLHL12, KLHL21, KLHL24, KLHL30, KLHL33, KLHL38, KLHL40, KPNA1, KPNA3, KPNB1,
KRTCAP2, KTN1, KXD1, KY, KYAT3, LACTB, LACTB2, LAMB2, LAMC1, LAMP1, LAMP2, LAMTOR1, LAMTOR4, LAP3, LAPTM4A, LAPTM4B, LARGE1, LARP1, LARP1B, LARP4, LARP4B, LDHB, LDHB-2, LDHD, LENG8,
LETM1, LGALS1, LGALSL, LGMN, LHFPL6, LIFR, LIMCH1, LIMK1, LIMS2, LIN37, LIN7B, LINGO1, LLPH, LMAN2, LMCD1, LMF1, LMNA, LMO4-2, LOC100153925, LOC100155572, LOC100157017, LOC100157391, LOC100512195, LOC100512926, LOC100514912,
LOC100517166, LOC100518170, LOC100519675, LOC100520401, LOC100521680, LOC100522130, LOC100523526, LOC100524737, LOC100621287, LOC100624149, LOC100624590, LOC100624648, LOC100624650, LOC100736566, LOC100737265, LOC100737768, LOC100737981, LOC100738642, LOC100738822, LOC102162486, LOC102165761, LOC102167001, LONP2, LPIN1, LRPPRC,
LRRC2, LRRC20, LRRC28, LRRC39, LRRC42, LRRFIP1, LRRFIP2, LSM14A, LSM3, LSM7, LSMEM1, LTAP1, LTBR, LUC7L3, LY6G5B, LYL1, LYPLA1, LYRM1, LYSMD2, MACROH2A1, MAFK, MAGED1, MAGEF1, MAGIX, MAGT1,
MAMSTR, MAN2A2, MANF, MAP1LC3A, MAP1LC3B, MAP2K2, MAP2K7, MAP3K10, MAP3K20, MAP3K3, MAP4, MAP7D1, MAPK1, MAPK14, MAPK6, MAPK9, MAPKAP1, MAPKAPK2, MAPKAPK3, MAPRE2, MAPRE3, MAPT, MARCHF2, MARCHF5, MARCHF6,
MARCHF7, MAT2A, MAT2B, MATR3, MAVS, MAX, MAZ, MBD2, MBD3, MBNL1, MBNL2, MCFD2, MCL1, MCRIP2, MCU, MDH1, MDM2, MEA1, MECP2, MED14, MED28, MED4, MEF2A, MEF2C, MEF2D,
MEMO1, METAP1, METAP2, METRNL, MFAP5, MFF, MFGE8, MFN2, MGLL, MGP, MGRN1, MGST3, MIA3, MIB2, MICAL2, MICOS10, MICOS13, MICU1, MID1IP1, MIDN, MIEN1, MIF, MIF4GD, MKNK2, MKRN1,
MLEC, MLF2, MLIP, MLX, MLXIP, MMADHC, MMP15, MMP2, MN1, MOB4, MON1A, MORF4L1, MORF4L2, MOSPD1, MPC2, MPP1, MRC2, MRPL11, MRPL13, MRPL14, MRPL15, MRPL16, MRPL17, MRPL18, MRPL2,
MRPL20, MRPL22, MRPL24, MRPL28, MRPL3, MRPL30, MRPL38, MRPL39, MRPL40, MRPL42, MRPL43, MRPL46, MRPL48, MRPL52, MRPL53, MRPL54, MRPS11, MRPS14, MRPS24, MRPS25, MRPS26, MRPS27, MRPS28, MRPS33, MRPS34,
MRPS6, MRPS7, MRPS9, MSH4, MSI2, MSL3, MSN, MSRB3, MSS51, MTARC2, MTCH1, MTCH2, MTDH, MTFR1L, MTG1, MTMR1, MTMR3, MTUS1, MUL1, MVB12B, MVP, MYADM, MYBBP1A, MYF6, MYH1,
MYH11, MYH3, MYH7B, MYL12A, MYLIP, MYO18B, MYO1C, MYOC, MYOD1, MYOG, MYPN, MZT1, NAA10, NAA30, NAA50, NAA60, NABP2, NACA, NAMPT, NAP1L1, NAP1L4, NAPA, NARF, NARS1, NAXE,
NBR1, NCBP2, NCK2, NCKAP1, NCL, NCOA4, NCOR2, NDFIP2, NDUFA1, NDUFA10, NDUFA11, NDUFA2, NDUFA5, NDUFA8, NDUFA9, NDUFAB1, NDUFAF1, NDUFAF3, NDUFB11, NDUFB2, NDUFB3, NDUFB5, NDUFB6, NDUFB8, NDUFS1,
NDUFS2, NDUFS3, NDUFS4, NDUFS6, NDUFV1, NDUFV2, NDUFV3, NEDD4, NEK7, NEK9, NELFCD, NENF, NEURL1, NEXN, NFATC3, NFE2L1, NFE2L2, NFIA, NFIL3, NFKBIB, NFKBIL1, NFS1, NFU1, NFYC, NHERF2,
NHP2, NID1, NIFK, NIT1, NKIRAS1, NME2, NME3, NMRAL1, NMRK2, NMT1, NNT, NOAZFP, NOP10, NOP53, NOP58, NPEPL1, NPEPPS, NPLOC4, NPM1, NPTN, NQO1, NR1D2, NR1H2, NR2F6, NR3C1,
NRBP1, NRDC, NREP, NRG4, NRIP1, NSA2, NSFL1C, NSUN2, NT5C1A, NT5C2, NT5C3A, NTMT1, NUCB1, NUCKS1, NUDC, NUDCD3, NUDT15, NUDT4, NUMA1, NUP35, NUP50, NUP62, NUP98, NUTF2, NXN,
NXT1, OAT, OAZ2, OBSL1, OGA, OGDH, OGT, OLA1, OPTN, ORAI1, ORMDL3, OSBP, OXA1L, OXCT1, P2RX5, P2RY1, PA2G4, PABPC1, PABPC4, PABPN1, PACSIN3, PAF1, PAFAH1B1, PAIP1, PAIP2,
PAK1, PAK2, PALLD, PALMD, PAM16, PAPOLA, PAQR3, PARD3, PARK7, PARP1, PARVB, PATL1, PBX2, PBXIP1, PC, PCBP2, PCCB, PCM1, PCMT1, PCMTD1, PCNP, PCOLCE, PCYOX1, PCYT1A, PDAP1,
PDCD4, PDCD5, PDCD6IP, PDCL3, PDE4B, PDE4C, PDE4D, PDGFB, PDHB, PDHX, PDIA3, PDIA6, PDK2, PDK4, PDLIM1, PDLIM5, PDP1, PDZRN3, PEA15, PEBP1, PEBP4, PECAM1, PECR, PELO, PER1,
PET100, PEX13, PEX19, PFDN1, PFDN2, PFDN5, PFDN6, PFKFB1, PFKFB3, PFN1, PFN2, PGAM1, PGM2L1, PGRMC2, PHB1, PHB2, PHKG1, PHOSPHO1, PHTF2, PI16, PI4KB, PICALM, PIGC, PIGP, PINK1,
PIP5K1A, PITHD1, PITPNA, PITRM1, PJA2, PKDCC, PKIA, PKN1, PKNOX2, PLAA, PLAAT1, PLCD4, PLCL2, PLD3, PLEKHB2, PLEKHF1, PLEKHM2, PLGRKT, PLIN2, PLIN4, PLP2, PLPP1, PLPP3, PLPP7, PLS3

Term: longissimus thoracis
A muscle that arises as the middle and largest division of the sacrospinalis muscle, that is attached by some of its fibers to the lumbar vertebrae, that is inserted into all the thoracic vertebrae and the lower 9 or 10 ribs, and that depresses the ribs and with the longissimus cervicis extends the spinal column and bends it to one side.
Identifier: BTO:0001651
Parent terms: part of longissimus
